Curated Gene Ontology annotations of one organism
Evidence codes: EXP inferred from experiment; IDA direct assay; IEP expression pattern; IGI genetic interaction; IMP mutant phenotype; IPI physical interaction; ISS sequence or structural similarity; TAS traceable author statement

ATP-binding cassette (ABC) transporter complex (cellular component, GO:0043190)
- PSPTO_0264 (ABC-type dipeptide transporter): part of, TAS PMID:12928499
- PSPTO_0266 (Oligopeptide transport system permease protein YejB): part of, TAS PMID:12928499
- PSPTO_0267 (Solute-binding protein family 5 domain-containing protein): part of, TAS PMID:12928499

cytoplasm (cellular component, GO:0005737)
- sctN (Type 3 secretion system ATPase): located in, ISS
- sdhE (FAD assembly factor SdhE): located in, ISS

cytoplasmic side of plasma membrane (cellular component, GO:0009898)
- PSPTO_0264: located in, TAS PMID:12928499

extracellular region (cellular component, GO:0005576)
- avrE (Type III effector AvrE): located in, EXP PMID:16529372; located in, EXP PMID:26206852

host cell (cellular component, GO:0043657)
- avrE: located in, EXP PMID:16529372

host cell chloroplast (cellular component, GO:0033652)
- hopI1 (J domain-containing protein): located in, IDA PMID:17350264

host cell cytoplasm (cellular component, GO:0030430)
- hopAM1-1 (3' cyclic ADP-D-ribose synthase HopAM1): located in, EXP PMID:34657283

host cell plasma membrane (cellular component, GO:0020002)
- avrE: located in, EXP PMID:26206852; located in, EXP PMID:27191168

outer membrane-bounded periplasmic space (cellular component, GO:0030288)
- PSPTO_0267: located in, TAS PMID:12928499

periplasmic space (cellular component, GO:0042597)
- algG (Mannuronan C5-epimerase): located in, ISS

plasma membrane (cellular component, GO:0005886)
- PSPTO_0266: located in, TAS PMID:12928499
- pvdT (Pyoverdine export ATP-binding/permease protein PvdT): located in, ISS
- syfD (Probable syringafactin export ATP-binding/permease protein SyfD): located in, ISS

protein-DNA complex (cellular component, GO:0032993)
- fur (Ferric uptake regulation protein): part of, IPI with RefSeq:NC_004578.1 PMID:21784947
- PSPTO_2223 (DNA-binding response regulator): part of, IMP PMID:20521955
- PSPTO_3603 (DNA-binding heavy metal response regulator): part of, IPI with RefSeq:NC_007005.1 PMID:8078459; part of, IMP PMID:8078459
- PSPTO_2133 (RNA polymerase sigma-70 family protein): part of, IMP PMID:18363796

DNA transposition (biological process, GO:0006313)
- PSPTO_0036 (ISPsy5, Orf1): involved in, TAS PMID:12928499

effector-mediated suppression of host innate immune response (biological process, GO:0140403)
- hopAI1 (Type III effector HopAI1): involved in, IDA PMID:16123135

effector-mediated suppression of host pattern-triggered immunity (biological process, GO:0052034)
- hopAB2 (Effector protein HopAB2): involved in, IDA PMID:18703740

effector-mediated suppression of host salicylic acid-mediated innate immune signaling (biological process, GO:0140502)
- hopI1: involved in, IDA PMID:17350264

glycerol metabolic process (biological process, GO:0006071)
- glpK (Glycerol kinase): involved in, ISS

negative regulation of DNA-templated transcription (biological process, GO:0045892)
- PSPTO_2223: involved in, IEP PMID:20521955; involved in, EXP PMID:20521955

nickel cation transport (biological process, GO:0015675)
- PSPTO_3091 (ABC-type dipeptide transporter): involved in, TAS PMID:12928499
- PSPTO_3088 (Solute-binding protein family 5 domain-containing protein): involved in, TAS PMID:12928499
- PSPTO_3090 (ABC transmembrane type-1 domain-containing protein): involved in, TAS PMID:12928499

peptide transport (biological process, GO:0015833)
- PSPTO_0265 (ABC transmembrane type-1 domain-containing protein): involved in, TAS PMID:12928499
- PSPTO_0264: involved in, TAS PMID:12928499
- PSPTO_0266: involved in, TAS PMID:12928499
- PSPTO_0267: involved in, TAS PMID:12928499

positive regulation of DNA-templated transcription (biological process, GO:0045893)
- PSPTO_2223: involved in, IEP PMID:20521955; involved in, EXP PMID:20521955
- hrpL (RNA polymerase sigma factor): involved in, IEP PMID:12207690
- PSPTO_2133: involved in, EXP PMID:18363796; involved in, IEP PMID:18363796

protein secretion by the type III secretion system (biological process, GO:0030254)
- hrpW1 (Pectate lyase A): involved in, IGI with UniProtKB:Q87XS5, UniProtKB:Q887C6 PMID:17873033

symbiont-mediated perturbation of host immune response (biological process, GO:0052553)
- avrPto1 (Type III effector protein AvrPto1): involved in, IMP PMID:18158241

symbiont-mediated suppression of host pathogen-associated molecular pattern receptor signaling pathway (biological process, GO:0052078)
- hopAI1: involved in, IDA in interaction with taxon 3702 PMID:18005697

xenobiotic transport (biological process, GO:0042908)
- pvdT: involved in, ISS PMID:12928499
- syfD: involved in, ISS PMID:12928499

ABC-type peptide transporter activity (molecular function, GO:0015440)
- PSPTO_0265: enables, TAS PMID:12928499
- PSPTO_0264: enables, TAS PMID:12928499
- PSPTO_0266: enables, TAS PMID:12928499
- PSPTO_0267: enables, TAS PMID:12928499

ABC-type xenobiotic transporter activity (molecular function, GO:0008559)
- pvdT: enables, ISS PMID:12928499

ATPase-coupled transmembrane transporter activity (molecular function, GO:0042626)
- PSPTO_2876 (ABC3 transporter permease C-terminal domain-containing protein): enables, TAS PMID:12928499
- PSPTO_3088: enables, TAS PMID:12928499

DNA-binding transcription activator activity (molecular function, GO:0001216)
- fur: enables, IPI with RefSeq:NC_004578.1 PMID:21784947
- PSPTO_2223: enables, IMP PMID:20521955
- PSPTO_3603: enables, IPI with RefSeq:NC_007005.1 PMID:8078459; enables, IMP PMID:8078459
- PSPTO_2133: enables, IMP PMID:18363796

DNA-binding transcription repressor activity (molecular function, GO:0001217)
- fur: enables, IPI with RefSeq:NC_004578.1 PMID:21784947

L-phosphoserine phosphatase activity (molecular function, GO:0036424)
- PSPTO_2281 (Phosphoserine phosphatase): enables, EXP PMID:25848029

NAD+-protein-arginine ADP-ribosyltransferase activity (molecular function, GO:0106274)
- hopU1 (ADP ribosyltransferase domain-containing protein): enables, IDA PMID:22013065

glycerol kinase activity (molecular function, GO:0004370)
- glpK: enables, ISS

nickel cation transmembrane transporter activity (molecular function, GO:0015099)
- PSPTO_3091: enables, TAS PMID:12928499
- PSPTO_3088: enables, TAS PMID:12928499
- PSPTO_3090: enables, TAS PMID:12928499

phosphoglycerate mutase activity (molecular function, GO:0004619)
- gpmI (2,3-bisphosphoglycerate-independent phosphoglycerate mutase): enables, EXP PMID:7896694

protein binding (molecular function, GO:0005515)
- hopS1 (Type III effector HopS1): enables, IPI with UniProtKB:Q87WF2 PMID:15632444
- avrPto1: enables, IPI with UniProtKB:Q9FL28 PMID:18158241; enables, IPI with UniProtKB:C0LGT6 PMID:18158241; enables, IPI with UniProtKB:Q40234 PMID:18158241
- shcS1 (Type III chaperone ShcS1): enables, IPI with UniProtKB:Q87WF4 PMID:15632444
- hopU1: enables, IPI with UniProtKB:Q03250 PMID:23395902
- hopD2 (Effector protein hopD2): enables, IPI with UniProtKB:C0LGT6 PMID:24625928
- hopF2 (Type III effector HopF2): enables, IPI with UniProtKB:Q8GYN5 PMID:20133879
- hopAB2: enables, IPI with UniProtKB:Q9FL28 PMID:19062288; enables, IPI with UniProtKB:A8R7E6 PMID:19249211; enables, IPI with UniProtKB:P62980 PMID:16477026
- hopM1 (Effector protein HopM1): enables, IPI with UniProtKB:F4IXW2 PMID:16840699

protein homodimerization activity (molecular function, GO:0042803)
- hemF (Oxygen-dependent coproporphyrinogen-III oxidase): enables, ISS

protein serine/threonine kinase inhibitor activity (molecular function, GO:0030291)
- hopAI1: enables, IDA (has input UniProtKB:Q39023; part of symbiont-mediated suppression of host pathogen-associated molecular pattern receptor signaling pathway; has input UniProtKB:Q39026; part of symbiont-mediated suppression of host pathogen-associated molecular pattern receptor signaling pathway) PMID:18005697

protein-exporting ATPase activity (molecular function, GO:0008564)
- sctN: enables, ISS

small molecule binding (molecular function, GO:0036094)
- cysD (Sulfate adenylyltransferase subunit 2): enables, EXP PMID:16387658

transaldolase activity (molecular function, GO:0004801)
- tal (Transaldolase): enables, ISS

transcription cis-regulatory region binding (molecular function, GO:0000976)
- fur: enables, IPI with RefSeq:NC_004578.1 PMID:21784947
- PSPTO_2223: enables, IMP PMID:20521955
- PSPTO_3603: enables, IPI with RefSeq:NC_007005.1 PMID:8078459; enables, IMP PMID:8078459
- PSPTO_2133: enables, IMP PMID:18363796

Organism: Pseudomonas syringae pv. tomato str. DC3000
